Organism: Homo sapiens
Source: Harmonizome dataset GO Molecular Function Annotations 2025
Set type: molecular function
Association: gene-molecular function associations from curated gene annotations
Measurement: association by literature curation

Genes (14):
- CARD11 (caspase recruitment domain family member 11)
- CARD14 (caspase recruitment domain family member 14)
- CARD16 (caspase recruitment domain family member 16)
- CARD18 (caspase recruitment domain family member 18)
- CARD19 (caspase recruitment domain family member 19)
- CARD8 (caspase recruitment domain family member 8)
- CARD9 (caspase recruitment domain family member 9)
- CASP1 (caspase 1)
- CASP4 (caspase 4)
- IRGM (immunity related GTPase M)
- MAVS (mitochondrial antiviral signaling protein)
- NOD1 (nucleotide binding oligomerization domain containing 1)
- NOD2 (nucleotide binding oligomerization domain containing 2)
- RIPK2 (receptor interacting serine/threonine kinase 2)

Gene set: CARD domain binding
Interacting selectively and non-covalently with a CARD (N-terminal caspase recruitment) domain, a protein-protein interaction domain that belongs to the death domain-fold superfamily. These protein molecule families are similar in structure with each consisting of six or seven anti-parallel alpha-helices that form highly specific homophilic interactions between signaling partners. CARD exists in the N-terminal prodomains of several caspases and in apoptosis-regulatory proteins and mediates the assembly of CARD-containing proteins that participate in activation or suppression of CARD carrying members of the caspase family. (Gene Ontology, GO_0050700)
Link: http://amigo.geneontology.org/amigo/term/GO:0050700
